mammalian phenotype (part 3 of 3)
Mus musculus (genes given as human orthologs), Harmonizome dataset MPO Gene-Phenotype Associations

the observable morphological, physiological, behavioral and other characteristics of mammalian organisms that are manifested through development and lifespan (Mammalian Phenotype Ontology, MP_0000001)

Link: http://www.informatics.jax.org/searches/Phat.cgi?id=MP:0000001
Set type: phenotype
Association: gene-phenotype associations from phenotyping studies of knockout mice
Measurement: association by various assays depending on phenotype

Genes, continued:
LRRC10, ZIC4, ITIH4, PCOLCE2, CKMT2, CA8, HCAR2, FANCI, LHB, BTBD9, MAEL, SMYD2, CD74, ARF6, GDF9, OPRM1, PTN, CDON, SLCO1A2, CLEC3B, CYFIP1, MCC, PAFAH1B3, GRN, SORCS3,
CCR2, SLAMF8, NDRG1, ADAMTS2, FUS, GPSM1, PLPPR4, H1-0, PECAM1, TCF7L2, TRPA1, DIO2, EDNRB, LIPI, SLC22A6, HDAC1, PSEN1, VDAC3, NOXA1, LRP2, OGG1, SYT4, PLA2G12B, LPAR4, PDILT,
ACADVL, FGF17, CD5, PSEN2, ASXL1, PNLIP, CXCL12, SGCD, SLC4A11, PLD1, TPGS1, GRIK4, BCL6, ZNF48, RTEL1, UCHL3, TCEA1, HAL, DAGLB, ATP2B1, PCDH17, LIPE, ROCK1, RTN4RL1, OLFML3,
ENO4, SF3B2, CRHBP, ZNF202, NLRC3, SCT, TDRD7, USP8, PBX2, NPNT, CALR3, CDK16, NRG2, BMP6, EEF1E1, CRYGA, DDC, COPS3, UNC5D, LSM11, FTSJ1, SCO2, SNCA, CHST4, BIRC3,
BRK1, NAT10, IL7R, USH1G, PEG10, IRX4, CHRNA1, ITPR3, RBMX, RBL1, HRC, ARL4D, DBI, RMI1, ARHGAP33, HTR2B, PPM1K, ALDH18A1, GABRG2, SIGLEC15, PANX1, NTHL1, APTX, PPP1R13L, GHRH,
EFNB3, VCL, CSF1, SNX5, USO1, RARS2, POLQ, INHBA, SLC34A2, NRP2, SERTAD1, TRPC4, TTR, TBC1D10A, TESPA1, BECN1, DYSF, LPAR1, DDX51, ASCC3, CHKB, MAP3K9, PLCD1, BCOR, HPS4,
UBE2Q1, CCL25, MAFG, FGR, AP2A2, ITGAD, DDX5, BAD, DOK1, CACNG8, NPHS1, IFT27, RENBP, MYO6, CNOT9, DAZAP1, MYH10, SCX, MFNG, MAFF, SLC24A5, SUZ12, RBM4, RAD51B, DPCD,
ESCO1, LINGO1, NTRK2, GLRX, NKX2-6, ELP1, ELANE, TEX14, MIR205, SSBP2, GAK, MYH11, THEM5, IL36R, SAMSN1, PDE3B, LDB1, RECQL5, CACNA2D3, SLC41A3, PRNP, TJP1, KHDRBS1, MTHFS, PJVK,
NPC2, H2AX, GNB1L, AXIN2, GPR22, PSPN, RAPGEF1, KLF5, GCNT4, ADORA2B, HOXD9, ITLN1, PTGDR2, MXI1, OC90, DMPK, TMEM68, ANKS1A, MYOT, APOBEC1, MTERF2, AKR1A1, TMEM67, EPOR, EGR3,
MAMSTR, ATE1, AGTPBP1, ATP2A3, TWIST2, MOB1B, NEK7, TRPC6, TAF8, KCNIP3, HAND2, KLF2, FSCN1, FCN1, MMP20, HSP90B1, LNPEP, DARS2, GLUD1, BCAR1, KCND2, GCM2, RTTN, PCDH12, PDCD1,
TNFRSF19, CYTL1, RLF, SV2A, IL15RA, MORC1, NUP62, CCNI, TFEB, LDHA, MPST, NQO1, TF, SERPINC1, FCER1A, ADAMTS12, HDAC9, ADAMTS20, PPEF1, FAM20B, AGXT, ERCC8, BLM, SLC17A7, SAR1B,
RAE1, PURA, BCL3, LACTB2, PTH2, CD33, PNP, PINX1, LIG3, MTAP, SLC10A2, EVC2, NNT, STAP2, PAPOLB, SP5, SLC16A10, SLCO1C1, H1-1, IBTK, MMP21, PCYT1A, SLC7A8, CD46, ARSK,
ANGPTL4, PARP2, CALCB, HLA-DQA1, EMP1, CYB561, AHCYL1, MBNL2, PNPO, GNA12, OPTN, PFKL, CLN3, UBE2D2, WNT6, MAPKAPK5, NOVA1, CASP2, FGF13, SCARF2, ACOT11, HLA-E, DRAP1, PFDN5, YBX1,
CLEC2D, PRDM8, SUCNR1, FEN1, JSRP1, NOG, GINS4, PMM2, ZEB2, SEMA5B, GJB1, GJA5, CD8A, FANCA, KLF8, RAVER1, FGFR1, LGR6, FAM107B, DCTN1, NCAPH2, WNT7A, NGB, MCM2, USP3,
BCL2L1, PEX3, EFNA5, CHST11, GYS1, ERI1, SFPQ, CNPY4, PNPLA6, DOK7, WIF1, CD320, MYOZ1, SLC18A1, DDB2, PRG2, HOTTIP, TBX18, APOOL, KLF14, LYPD1, REG1A, PLAT, CLDN9, CAV1,
GJC2, GUCA1B, SALL4, RGMB, ADCYAP1R1, PTCH1, UPF2, WNT5A, GCLC, EPHA1, MMP9, DDHD1, KCNAB1, DMAP1, SCRIB, GDF3, CTSK, PARP14, BEAN1, DRC5, GPHB5, TBPL2, NCR1, NMUR1, VIPR1,
MAPKBP1, SNRPN, GPR39, DUSP6, GGCX, SGSH, KCNU1, HOXB13, KCNMA1, AMT, DUSP3, APLP1, STK4, SDC4, NFATC3, CYP24A1, PIAS1, CLIP2, RCOR1, CTSW, IL10RA, UBR1, UNC93B1, ODF1, REN,
DYNLL1, GPR161, SIX5, RASAL2, PRKD2, DYNLT2, TBX19, SPEF2, PIM2, STING1, SH3GLB1, PAX8, DAAM2, RXRG, WDR48, ARF4, ITGB4, HHIP, NRCAM, STAT2, AP4E1, TCTN2, SOX17, PTX3, FIG4,
CELSR1, HYOU1, ZNF281, PIK3CA, GUCY1A1, ODAD2, ENPP7, ATP1A3, CSNK1A1, FASLG, UBE2L3, FCRLA, SPDEF, SERPINA10, NRDC, CDH3, RPN2, ZNF24, CDH13, SLC25A12, IMPDH2, MSI1, SLC27A5, POMC, TRPV4,
VAV1, SERPINB6, TNFRSF9, PRICKLE2, BTC, PDE3A, SLIT2, PKIA, LORICRIN, GLRX3, TMPRSS11D, PGGT1B, WNT16, IPO9, OGN, TYROBP, FZD6, POU6F2, ADK, SLC27A2, SRXN1, INCENP, UCN3, SMPD1, GFRA3,
IFNB1, SETD4, EBP, GUCY1B1, ANGPTL1, NPHP3, CENPU, DHX36, RNASEH2B, SCN1A, LIG1, SCUBE1, CMA1, PDGFA, IL15, SAC3D1, MAOA, SIM1, JAG1, IL6, LZTS2, KPNA1, NEUROD2, CBY1, MGAM,
KIF5C, TRIM32, TKT, SCN9A, CELF6, HOXC13, OTUB2, PNKD, PTGDS, EMILIN1, IKZF3, SLAMF1, SLC12A7, GPR12, MDN1, OIT3, USP4, UBR2, VTI1A, FPR2, NEK1, BMP10, PLCL2, ANKRD26, RAB7A,
VAV2, OGFOD3, RPH3AL, KIAA1549, RELN, PNLIPRP2, LCAT, SIRT4, NOS1AP, NCDN, TXN2, JAK1, MUC5AC, ATRN, MIR451A, CYP11A1, HCN1, GABRA1, CBFA2T2, CLCN6, LIN28B, PCLO, MLYCD, CDK6, HTRA2,
RHBDD3, PAK4, CCM2L, RAB3C, MYSM1, MATN3, CYP27A1, ARID4A, PPEF2, PRDM6, POU4F2, ADCY9, CFB, ALOX12B, PCDH8, CALB1, CASP12, TBX1, FGF20, CTDNEP1, LTA, ABCD4, DPH3, TEP1, CORO1C,
TNFRSF18, RAB29, PER3, BNC1, IFT172, DCC, BARX2, FOXN1, TRPC1, SBF2, TM9SF4, B4GALT5, HOXA2, RBL2, PRKCA, ADD3, REG3A, HIVEP3, ADM, STUB1, TUSC2, PAIP2, DGKD, RANBP10, E2F3,
GALR1, IFI44, PLEKHO1, SCN3A, APOA4, PRX, ECT2, PAPSS2, SLC39A4, CCKBR, XYLT1, C12orf43, CSGALNACT1, MLXIPL, PI4KA, INS, PHKA1, SGMS1, BCR, CCR1, ADGRE5, AEBP1, MLLT1, MIR10A, OR8A1,
CACNG7, CHST14, MOBP, CHM, MAGOH, E2F8, DSCAM, TNFRSF1A, TNNT3, DYNLT2B, LIMS1, DIO1, SLMAP, RANGAP1, DYNLRB2, KANSL1, CBX6, MIR223, SNAPIN, MYO1C, TNFRSF11A, CHD2, LIPG, DPPA4, PRPF19,
GLIS2, AAAS, TMEM167A, MTF2, GCK, SLC6A4, TEC, ERCC5, MMUT, RNASEL, PVR, FZD2, ATOH8, NRGN, B3GNT6, GBE1, FLRT3, RAD51, PRPF31, PPP2CB, TXLNG, UTS2R, BTLA, PCSK5, ARID1A,
CIART, CAPN7, TLE5, ASCL3, EPHA6, CACNB2, PARVG, TCF7, STK16, RSAD1, SCAP, ZBTB16, RAC2, GNB5, RXRA, PTPRN2, TNS3, TBK1, MAN1A2, CENPB, SULF1, AGR2, LTBP4, LIX1, THBS4,
NPDC1, CACNB1, MPP1, HAS3, LEF1, RHOG, MAP2K5, FOLH1, MAP3K11, PBX1, OPA3, FOXC1, SLC25A25, PELI3, AGO2, KCNH5, RFX6, CRYGS, TDRD9, MILR1, CRTAM, KCNMB4, GPR15, AKAP7, JAM3,
APPL1, MCF2, PICALM, MTUS1, TTC39B, MED21, HNF4G, LATS2, CHRNA6, NOCT, BIRC6, ATF6B, MSH4, FGF16, ZNF205, PTP4A3, CMKLR2, ANTXR2, ELAC1, MPP4, ADGRB2, PALB2, PRL, RGCC, NDFIP2,
RGS14, CIDEC, KNL1, ADAM8, TIAM1, TAF7, ANGPT2, CLIP1, CD63, BRS3, MBD3L1, OTOF, GLI2, DAB2, UBA5, HBP1, ZC3H12D, EIF2AK1, MYO7A, RAB8A, CEACAM1, EIF2AK3, GP9, SHMT1, MYO1F,
PARG, HOXD12, PITPNA, MEOX2, LYVE1, SNAP47, OCM, PIK3R2, MED30, NPC1L1, RETREG3, RNASEH2C, SULF2, HOXD3, HIPK2, ZBTB7A, TMEM161B, NKX3-1, PRKAG3, TMEM190, CXCR6, EDARADD, MAB21L1, BRD4, VSIG1,
TRPC7, PDE6G, F8, GJC1, PRDM9, TMBIM6, OGDH, TNIP2, SLC4A4, SELENOM, MED1, UPK1B, POMGNT1, SOAT2, TRPM8, LOXL1, USP25, RALA, NFATC2IP, ABCB10, PLCH2, CRYAB, CUX2, TGFBI, CSTB,
DKK3, HPN, PYY, TRIM21, NPY, BBS2, CCRL2, FZR1, RPIA, SPOP, LGR5, M6PR, GALR3, HRH2, SIX6, TBX10, LGALS3BP, TGIF1, SPG7, MAP1S, PAX3, TNFSF10, NDUFS3, PFDN2, NPTX1,
CTSG, MRFAP1, LRFN2, SRSF7, SRGAP3, PITPNM1, PKD1L1, IL5, SFTPA1, CALHM1, EPS8, CCR7, RICTOR, ATF4, IDS, GRIN1, BRSK2, HSPA4L, TNFRSF13C, FKBP6, ATG9A, IGLC1, EXO1, ACE2, CERS1,
PAG1, CHCHD3, TFAP2A, CEP290, ASPM, DOCK3, CACNB4, HCAR1, SETMAR, CCDC66, GAST, PPP3CA, MYT1, RAB3B, ZNF394, RET, RNF168, PBK, PTPRQ, ZBTB32, IL1R1, RAI1, PSMC3, MAP6, ADAMTS4,
COCH, SERPINF2, ETV4, MDM4, CCL24, PSME3, CCDC137, BATF3, GSS, ELAVL1, POP4, SEPTIN7, LEPR, SPN, HESX1, MAPRE3, PDXK, TRPM2, PIP5K1C, GRPR, EIF2AK4, PABPN1L, PEBP1, KRT12, PHF20,
EDAR, MGLL, CDKAL1, CAPN6, GMCL1, TLR9, PTPRC, TTC7A, LCP1, NGFR, MYB, MAP3K1, FSHR, SPON2, IFT57, TBXA2R, RPS6KA3, NAPA, ACOX1, CYBC1, RHOJ, TIAL1, XRCC5, ZCCHC14, FCGBP,
TYMP, EIF2B5, AP2B1, AGAP1, PDLIM7, CHRNA4, TBX5, MMP15, SEMA4D, ARHGAP1, CHGB, FOXI3, NPSR1, PCMT1, MACROH2A1, FERD3L, KCNE3, IRS2, FGF1, HMGB3, UNC13D, ZDHHC24, NCAPH, NUCB2, CREB1,
MANBA, ANXA1, TRADD, PIKFYVE, MPZL1, SFRP2, ADAM17, SOX8, TEF, AANAT, MIDN, XK, ADCY6, KCNN2, KRT31, MED14, KCNQ2, BLZF1, ITGAE, CYFIP2, RGS9BP, ELF5, CAMTA2, PIK3CB, ANKRD1,
TM7SF2, FER, ARHGEF26, RHPN2, KRT17, CKS1B, PIGN, CHGA, RO60, RTBDN, SRD5A1, RB1CC1, TRPM1, CBX2, ST14, PLIN4, CBX8, PIGA, SEC24B, TSPYL2, ZNF182, EDN2, ZFP57, KLF3, INPP5E,
CCAR2, KCNJ10, ATP2A1, ITGA11, GBP2, NPTXR, RGS10, ARFGEF2, SIAH2, SMC3, TIE1, IL21R, SLC9A3, EWSR1, LRRN3, SMPD3, SOCS2, FGF21, NRIP1, TANK, F2R, ITGAX, TRBV14, STAU1, PTK7,
ZP1, KIF11, MTA1, PDE2A, NTN1, RB1, DDI2, MNT, UBE4B, SIX2, RIPK2, WHRN, TMC2, RLN3, PSME2, THBS1, ZBTB1, FEZF2, HSPA1A, MERTK, PRSS37, DBX1, GLDN, STIM2, PANK2,
FADS2, MBOAT7, STAT6, DDIT3, SOD3, IFIH1, OLR1, NLRP12, WFIKKN1, ASCL2, PLAGL2, GPAM, CREBBP, MEF2A, PKP3, FCER2, EZR, TAX1BP1, NDUFV2, ITGA4, CDKN2B, PNOC, PEX11B, RIMBP3, MDGA1,
IGF1R, P4HTM, RDH5, HCLS1, RNF19B, DUSP1, NRARP, NPAS3, STX4, DACT3, TULP1, KDF1, GDF5, HINT1, INSRR, KRT75, ZSCAN21, RUVBL2, SPIB, FOXD3, ADGRA3, RTP2, PTGES2, FOXO1, S100A4,
RTN4, RNF10, NHEJ1, GJB2, GPR37L1, BCL11B, EIF4G3, NTF4, PLOD1, MTSS1, CA6, YIPF1, YES1, PLK1, THEM4, CORT, ATMIN, TOX3, RAPSN, FBXL3, KDM2B, AP1G1, CDX1, STK31, BDKRB1,
LSM10, BSX, ARIH2, HECTD1, FFAR3, TPT1, PKD2L1, LMX1A, CNTN1, PAFAH1B2, CDHR1, PLA2G4A, GPR21, MYL11, SELL, ISLR2, PDZK1, C3AR1, TGFB1, NELL2, RER1, PDCD6, HCN3, ENOX2, MYOZ2,
PRC1, CXCR4, ATG5, TGFBR2, PGAP1, TRPM6, VSX2, NEIL1, CST5, GRK3, CDK5, SETD1B, MIB2, CCDC86, LAMA3, GPC3, CD276, IRAK1, PVALB, CBFA2T3, PDX1, DACH1, TNFSF15, FIGN, CGA,
SOHLH1, LRIG3, ASS1, EBAG9, RGS7, SVOP, CEP19, FXN, CAPN1, SFTPD, TIGIT, ABHD12, GLCE, AMHR2, ROCK2, ANK3, P2RX4, KREMEN2, TERC, MAP7D2, ARNT2, CHRM3, CYGB, CRAMP1, NCF1,
PCDHAC2, CBL, SLC5A3, STX11, HRAS, RAD50, ABL2, LIN7A, ST8SIA4, CAPN3, GADD45B, LTN1, OSTM1, CRABP1, MAPK11, CAPN2, MEG3, HEY2, CSN2, RHBDF2, DEDD, CFH, LRRN4, DSG3, CLPP,
HSPA2, CIAO3, GRIK3, CLEC1B, TRIP10, INSL5, SERPINH1, SERPINB5, GALNT10, SLC26A3, FLNB, DNASE1L3, OVOL2, NFKBIZ, TEX12, MYO5A, FAHD2B, ATG14, ABCA5, RAPGEF4, FBXO5, ZAN, CCL1, CTSE, MEST,
NODAL, GPR132, INTS12, VAPB, TIMM23, FZD1, PTPN7, SYF2, EFNA3, FABP2, GNPAT, SELENOF, MEGF8, GABRA6, ATP12A, DPEP1, COX4I1, PGM2, AMPD1, LTBP3, TNF, TRPV6, EPCAM, TPH2, POU3F1,
ZIC3, PCK1, POU4F1, ALKBH4, KIF26B, SOX10, BLMH, IRF9, TNFRSF10A, ITGAV, ITPRID2, ACACB, NDRG2, NMNAT2, FOXJ3, GNAL, MYBBP1A, SLC12A1, MYO1A, CARTPT, CYP20A1, MSH5, KCNJ9, PADI6, CHRNA3,
ADPRH, TET1, MBTD1, TIMP3, REV3L, SLC9C1, RNF8, KIF5A, NANOS1, RDH8, KMT2A, CKB, SEL1L, COL2A1, CLEC16A, HPSE, LUM, ZNF521, NID2, NLRC4, STAC3, HMGCL, ESPN, TAS1R1, MEFV,
CNIH1, BRAF, GABBR1, CACNA1H, TNFRSF1B, CXCL16, AKT1, TNFSF13B, STXBP1, ANXA4, ARRB2, DLL4, GRM8, RNF7, MAPK10, NPPA, HELQ, INPP5F, BIN1, DHX58, CCL3L3, KITLG, MUC16, TNC, USP22,
ISL2, ITGB1, IFITM1, MED11, CYP19A1, GSC, FABP4, PKD1, TNS2, PROX2, AGTRAP, IFT140, MOGAT2, DOK2, OSR1, S100A11, TMEM41A, EPHA3, EN1, IRX5, KLF6, KIRREL3, DNM2, TNFAIP3, DESI2,
CASP7, SLC2A8, TAB3, ATRX, APOBEC2, GABPB2, ERBIN, THAP11, PAN2, PCDH10, VEZT, MC1R, GNPNAT1, SSR1, IMPDH1, CISD2, APBB2, SORBS3, ISL1, CNBP, MAK, MKX, HELLS, UBA2, SLC25A30,
ALDH3A2, PIWIL2, SRC, INHBC, PLCE1, RASGRF2, NFATC1, TBC1D1, THBS2, APOC1, KLRG1, GSDME, LIMK1, RTF1, CELF3, MIR144, ERVFRD-1, LONRF3, HNRNPU, MIF, SERPING1, CHST2, ANO6, PRM3, AS3MT,
SLC27A1, TRAF4, CD79A, SYPL2, PITRM1, CADM1, CPLANE1, GTF2IRD1, REG3G, SYAP1, SNPH, PAK1IP1, KCNK9, RIPK4, A1CF, PSENEN, HSPA1B, TIGAR, STC1, TRIM24, AKT2, PUM2, MIR184, IL13RA2, MSTN,
RIPPLY1, PABIR2, GSTT2, SEMA3D, NPL, SYNC, MSLN, C5AR1, CKS2, CTNNA1, ANP32B, ADRB3, CD86, ABCG4, CRYBA2, PPBP, PLA2G6, CRABP2, SYT2, ABCA2, REEP1, SP6, PGF, MTRF1, DLC1,
VPS26A, PLXNA1, HMGA2, FZD3, COL1A2, LMF1, USH1C, ADAMTS13, INPP5B, ERRFI1, CHRM2, SEPTIN4, LY75, SLC22A3, ATXN2, CCNB1, CDCA8, CST6, GPR84, S100A9, MYL1, EPB41L5, ABCC1, SKOR2, ACOT13,
IL18R1, MTERF4, CHTOP, CPN1, CHRNA7, DAAM1, NDUFB8, BUB3, CCR8, OSM, LMNA, COL14A1, KRT16, IL4R, B3GALT5, ZIC1, ZNF148, TENM3, FOXA2, EZH2, NFKBIA, CHRD, RASGRP1, EFNA1, DNAJC15,
ITGB6, PMCH, CAT, TWF2, IVNS1ABP, DRD1, STAB2, FHL5, RPS6KB2, RASGRP2, SAP130, PTGFR, CHRNA10, NR1D2, ASPH, GBX1, MAPK9, TRAM2, CCDC171, TRAF6, CDKN1A, PIAS2, CLEC9A, FREM1, CCNB2,
TACC2, SIK3, SUFU, CD38, MICOS10-NBL1, AREG, UBE2B, RAB38, COL5A2, DNASE2, BSG, CD22, LIFR, SPHK1, SLC26A4, GFRA2, DDR2, UBB, TERT, CCL22, RP1L1, FDFT1, NFYA, KIF18A, OASL,
IPMK, SOX9, FIRRM, TRPM5, TIA1, AIPL1, F10, NR6A1, DACT1, BHMT, SLC4A9, FKRP, GAD2, CD8B, LOXHD1, TMEM94, CCDC169-SOHLH2, NPY5R, F7, ZNRF3, MYH1, TP73, S1PR2, COL9A1, HUNK,
GFUS, GPR151, GSN, CDKN1C, TNFSF4, FMN2, RBX1, UNC79, GCSAM, RND3, HELT, ANGPTL6, LTB, AMN, TLR8, RCE1, THRB, GAPDHS, RFX1, FOXI1, POFUT1, LIF, FBXW8, CBX7, POLDIP2,
FKBP1A, SNCB, SHOX2, BLNK, CATSPERD, INPP5K, GUCY2D, VIM, MARCHF5, GHR, ADAM12, ATP8B3, CHD8, C1QTNF5, MINDY1, IDNK, SLC9A1, CELF4, MAN2A1, CSF3R, CNR1, TUBB1, SCPEP1, PREP, NR2E1,
GLIPR1, EREG, NECTIN3, DBP, CCL7, MECOM, CD70, KCNJ1, NBEA, SLCO1B3, TRIM55, GSK3A, EPB41L2, HSPA4, DDX4, POLA1, RNF111, IL2, TMED10, RAB1B, TREM1, SLC26A2, TRIM33, TRIOBP, PKDCC,
ARHGEF2, COL4A4, KIF13A, SORL1, BRDT, DUSP16, HSP90AB1, IFT54, NKX6-1, INSR, MGRN1, ZNF384, FOXL2, NAGPA, CHD6, CASQ1, BHLHE23, CD69, SEMA6B, TAC4, CRYGC, WDR36, MACF1, ECSCR, TNFSF11,
H1-6, TRIM54, CARS2, VAMP8, APOD, SLF1, CD28, FABP7, HTR7, HAND1, KCNH1, PTDSS1, NXNL2, IL23R, ZNF175, TEX15, HSPB8, NTN4, KCNQ3, DGKZ, PDGFB, FOXB1, HK1, PLCB3, PLK4,
TNS1, MAP2K7, CLEC4G, GNB3, SRL, SEMA4C, GABARAP, TAP1, ABL1, NOX4, XCR1, STAM2, CNP, ZBTB7B, COL10A1, LGALS12, IL1B, PAX4, MTA2, NLGN3, PMEL, ARPC4, AKAP5, BMP3, AGXT2,
PADI4, ZAR1, ZAP70, LIM2, SATB2, SOX12, TDRD6, AEBP2, NOSTRIN, CAMP, SPRED1, DAD1, ATRAID, GPSM3, OTUD7B, GPI, EIF4E2, GFY, HIF1AN, PAK1, DGKA, RNASE10, BTRC, UBD, NGEF,
SIN3B, DYNC1LI1, EHMT2, HLTF, RUNX1T1, MAFB, NABP2, CREB5, CLDN2, REV1, BRPF3, VCAN, GCNT1, MOS, LPIN1, DLX2, SYNGR1, NRXN1, ELF4, B4GALNT1, BAIAP2, H1-2, ARHGDIA, AVEN, FHL2,
HOXA13, BTAF1, DEK, OPN4, SSTR2, OCLN, ATP1A4, MRPL54, RASGRP3, CD226, ULK1, TACC3, CRTAP, UCP1, CRYAA, FBXO11, SLC15A2, COQ4, SCN2A, LRRN1, B3GNT3, DLX3, SLC34A3, ASTE1, PDE1C,
CD300LF, SPINK2, FAM120C, TNFSF13, AMOT, SLITRK1, AJUBA, MGAT3, SGCG, ID4, FNDC3A, GTPBP1, CACNA1S, GJA4, GRIK2, GALNT3, NBN, HEG1, GABRB2, DIO3, PILRB, ERF, TSPO, GPR149, GAPDH,
PRDM4, ADCY10, TMEM98, NR4A3, ACP6, SPART, SMARCAL1, NLRP3, SEMA3G, EPN2, MPO, ARG2, CNTN5, TBX2, SCO1, F9, DOP1B, LIN7C, SNX12, FLT3LG, ELOVL4, NLK, SDCCAG8, RLN1, MFN1,
STIP1, CD55, PIP5K1A, OLFM4, KCP, ADGRG1, SLC6A19, HRG, DOK3, SPTBN1, DHRS3, BRD2, GPX5, TNMD, GNPTG, TTL, CXCR3, TLX3, BSND, ZFX, TANC2, CDC25B, BCL11A, SPNS2, CIC,
VASP, SERPINB9, CBLB, DPF2, MAGED1, SMC1A, STK39, WDR1, CYB5R4, EIF4G2, PDCD4, BCAN, CBX4, OCRL, IFNE, SLC48A1, GBF1, CPE, CFL1, LDHC, OTULIN, SPTA1, LTC4S, ITGB1BP1, GDF11,
NME1, TRMT1L, FCAMR, ANK2, SMC1B, METAP2, IL7, ATP7A, AHR, PDS5B, GCDH, IFNAR2, DAP, UBC, SLC39A2, IGHG1, HOXC8, CNTFR, KIAA0586, E2F6, GNA13, MAML1, ZBTB14, ALKBH1, TNFSF9,
AKAP4, IFNA4, MRPS35, ESYT3, NGF, TIMP1, NR2F6, ACSM3, XPA, HRH1, PEA15, YIPF6, ASIC3, GLUL, CABP4, SCN3B, PRKAG1, PRSS16, ACTA2, OMG, ABCG8, ZNF613, MARCHF9, HOXA6, NFKBIB,
NEDD9, GIPC3, SACK1G, GBA1, KNG1, KXD1, KLHL10, REG1B, SIGLEC10, PELI1, MITF, RAD21L1, AFF2, GNAQ, ATG16L1, NFATC4, NEURL1, BRCA1, NCF4, FGD4, PTGER3, GPR26, MYOC, DOCK7, KCNIP4,
SRPX, ROM1, ATP6V0D2, SPAG16, MEN1, PHGDH, FECH, SEPTIN12, SUV39H2, TNFRSF11B, UNC5C, GATA4, KCNJ8, TXNRD1, CDR2, ITPKA, JUN, ITPKB, MARCHF7, PPIB, GLT8D2, MALRD1, AK1, TET2, UCN2,
CDKN1B, MUSK, PAH, CATSPER2, CAMK1G, ZNF106, SMS, RBMS1, TPCN2, ZFP36L1, HAP1, CD2, DNAJC6, RPL29, SNX2, NME5, SGPL1, CRLF2, FXYD4, PLCB1, ZBTB7C, CD40LG, PRKAA2, BANK1, GPX7,
CDH4, SLC46A2, EVC, DPAGT1, MT3, SMARCA5, KDM7A, CDK8, CDKL5, WDPCP, PTPN11, CNTNAP2, ACVRL1, SPTB, GSTO2, KSR1, PIK3R4, UBE2E2, DHCR7, LRP5, ARL4A, TLN2, TFAP2B, TBC1D10C, GAB3,
CCL13, ADH1C, MMEL1, INTS2, PABPC1L, ICAM4, RPL22, IGF2BP1, GNAI1, SNRNP200, SPOUT1, DSG2, DNAH11, NKX2-8, SEMA3A, B3GAT1, NCOA3, KRT19, USP16, SOWAHB, AQP12A, IGFALS, ZDHHC13, ASXL2, SLC24A4,
NCAM1, ITGA3, PXDN, DSEL, CPA3, AP3S2, PTGER2, SHANK2, PCSK2, FST, PAPPA, NEUROD1, PGK2, TMPO, CBS, HDX, MTF1, TGFB3, ADAM10, SPAG6, SLC3A2, SPRED2, NOL3, NCAM2, MAPK3,
C1QBP, BTG3, HCN2, CRIP3, FGL2, ENAM, BMP5, POU3F2, CEBPG, MAT2A, KCNQ1OT1, GAP43, MTHFD1, GRHL1, NHLH1, ALG10, MOCS1, REST, BPIFB3, MTHFR, NFIA, KCNV1, GLDC, ATP4B, ANKH,
PTPRA, ADAMTS9, SOX6, SHROOM3, TNFAIP6, FOXP4, UNC119, PROM1, NANOS2, CSNK1D, SNF8, HPCA, ERCC6, GPNMB, GAD1, EGFR, RIPK3, LRRC4C, HMOX2, MAF, MAP3K8, FLRT2, TEKT3, PZP, USP33,
DAO, LEPROT, P2RY12, NAPEPLD, BSPRY, EGFLAM, HSPB2, IMPA2, GSX2, RNF213, COG2, RORC, USH2A, SLC2A2, KAT6B, NFKB2, PRSS12, SIGIRR, PPP3CB, POMT2, PER2, DOC2A, CADM3, PROS1, PKP4,
LPAR3, BACE2, IL10RB, NPY2R, RING1, BFSP2, CIB1, ATOH7, TREM2, AFDN, EPB41L3, C3, POU2F3, GDF2, TCF21, CCDC39, FEZ1, MLPH, SLC12A3, HS3ST1, DAZ2, NPTN, CX3CR1, TENT2, POU3F3,
EMC10, ARHGAP15, MID1, TRDN, IL18, DSG4, WIPF3, VEPH1, SOST, SLC3A1, OFD1, HIC1, URI1, HPD, NNAT, BMX, TNFRSF8, ACO1, CCDC174, VEGFA, NSUN2, SGPP1, RASD2, SMCP, MUS81,
RASSF1, SLC4A8, MMP19, ASCL1, TRPM7, UCP3, ATXN1L, KIF16B, SLC5A6, PTPN4, ABCB4, EPN1, SELENOP, TNFRSF25, OMA1, PIK3C2A, RAD9B, POLR1E, MRPS5, NFXL1, NDST1, TRO, SNAI1, NR1I3, APOBEC3B,
ARHGEF11, VANGL2, ZNF365, RYR3, ALG5, PRKAB1, TNP2, CKMT1A, ADARB1, PLEKHA2, FUT8, ABCA12, GABRP, DBN1, CDKN2A, CXCR5, CYS1, NLRP5, AMBP, LHCGR, AARS1, SLC34A1, EYA4, PCSK6, MMP3,
RIMS1, PAWR, RIPPLY2, ID1, KLHL6, CLDN14, DYNC2LI1, CTSB, RSAD2, ENAH, MARF1, EGR1, CCNA2, ARFRP1, FBXL20, SPESP1, DDX17, RAB27B, MR1, RGS5, ALPI, FGFBP3, RS1, COX7B, KDM3A,
SUCLA2, MYL2, NRK, TAS1R3, ELOA, BTK, ACR, FABP3, LHX3, AQP2, KRT5, PTPN23, STAT1, STARD10, ICOSLG, RAB6B, MIA3, SLC39A1, CYP26C1, PUS7L, HK2, GJB5, KCNB2, FAM3D, BICRAL,
NHLH2, ALS2, STIL, ATP11C, COL3A1, EBF3, DTX1, SLC7A2, GABPA, CYP2A13, ZBTB46, ATCAY, PLOD3, OR10A2, DAW1, PKHD1, MCOLN3, SUPT7L, SMAD5, PSMB9, LTBP2, MAGEL2, SDHD, HSD17B12, IL22RA2,
PAX9, PNN, PGLYRP1, KIF21B, CDX2, JAM2, POU3F4, KMT2C, ZNF274, IFIT1B, GABRB3, IGHD, SMAD1, CASR, KCNQ1, MXRA7, EIF4H, CTNNB1, FGF11, DNAJC17, CECR2, MYO15A, MAN2B1, IL13RA1, TCAP,
ELF1, FBL, CIITA, SLC29A1, SAT1, IL20RB, DNM3OS, H2BC11, NRXN2, PRMT7, DDX25, PPRC1, CYP11B1, DYNC2H1, HOXB2, TIRAP, H3-3A, PRDX1, SPINT1, ALX1, SMPDL3B, DLG2, LRAT, SYTL4, COX15,
MYO3A, PDZD4, GNA11, TRIP13, NEUROD4, EIF6, FZD7, MMP10, TBP, OTX1, PPP1R1A, INPP4A, TG, NDST2, SH3GL3, SOS1, ELK4, COL6A3, F11, LITAF, LRPPRC, ECD, PLXNA3, HMGN3, SSR3,
RDH10, LBX1, HTR5A, MGMT, TNR, JAK3, FAM184B, KRT18, GRM3, JPH3, POT1, ITPK1, SOCS5, LBR, SLC9A2, CREB3L4, SLC20A2, ITGA5, ACSBG2, ZBTB17, CPEB3, TRPV2, CPEB1, C2CD3, ALDH3A1,
SYCN, IRX3, DYNC1I2, HTR2C, TSFM, ADIPOQ, PDLIM2, COX6A2, ABCC6, ATP11A, NPLOC4, SIAH1, SFTPB, GSTK1, SSBP3, ADIPOR2, RFX4, SEZ6, ESR2, RAD54L, GCGR, FBLN5, ODF2, CAMKK2, ACTC1,
GPR33, IQSEC1, MLH1, SLC37A4, UTP14C, SLC5A10, PHC1, CALB2, CRK, AXL, SLC6A11, PLPP2, GRIA3, CHRNB1, CORIN, BLOC1S1, AZGP1, PROZ, CINP, CHEK1, RAB3D, CBX5, PRICKLE1
